Organism: Xenopus tropicalis
Source: Gene Ontology annotations
Aspect: biological process
Evidence codes: IEA electronic annotation

Genes annotated directly (2):
- il4r (interleukin 4 receptor): acts upstream of or within, IEA
- LOC105948365 (uncharacterized LOC105948365): acts upstream of or within, IEA

GO term: production of molecular mediator involved in inflammatory response
The synthesis or release of any molecular mediator of the inflammatory response following an inflammatory stimulus, resulting in an increase in its intracellular or extracellular levels.
Identifier: GO:0002532
Parent terms: is a multicellular organismal process; part of inflammatory response
